Organism: Candida tropicalis MYA-3404
Source: Gene Ontology annotations
Aspect: molecular function
Evidence codes: IEA electronic annotation

Genes annotated directly (1):
- URA7: enables, IEA

GO term: CTP synthase activity
Catalysis of the reaction: ATP + UTP + glutamine + H20= ADP + phosphate + CTP + glutamate.
Identifier: GO:0003883
Parent terms: is a ligase activity, forming carbon-nitrogen bonds
